# cAMP transport

Organism: Canis lupus familiaris
Source: Gene Ontology annotations
Aspect: biological process
Evidence codes: IEA electronic annotation

The directed movement of cyclic AMP (cAMP), into, out of or within a cell.

Genes annotated directly (1):
- ABCC5 (ATP binding cassette subfamily C member 5): involved in, IEA

Identifier: GO:0070730
Synonyms: cyclic AMP transport
Parent terms: is a purine ribonucleotide transport; is a adenine nucleotide transport; is a cyclic nucleotide transport
